Hepatocellular necrosis
Homo sapiens, Human Phenotype Ontology gene annotations

Identifier: HP:0001404
Synonyms: Death of liver cells; Hepatocellular loss
Parent terms: is a Hepatic necrosis

Genes with this phenotype in their diseases (3):
- MPV17 (mitochondrial inner membrane protein MPV17): mitochondrial DNA depletion syndrome 6 (hepatocerebral type) (OMIM:256810, 1/6)
- DGUOK (deoxyguanosine kinase): mitochondrial DNA depletion syndrome 3 (hepatocerebral type) (OMIM:251880)
- ACADVL (acyl-CoA dehydrogenase very long chain): very long chain acyl-CoA dehydrogenase deficiency (OMIM:201475)
